Set: NCI-H226
Species: Homo sapiens
Database: Harmonizome dataset Klijn et al., Nat. Biotechnol., 2015 Cell Line Gene Expression Profiles
Set type: cell line
Association: gene-cell line associations by differential expression of gene across cell lines
Measurement: gene expression by RNA-seq

High expression (726):
ST7L, LOC100506746, WNT2B, CAMK2A, LRRC1, MIR4775, CCNYL1, SLC2A6, ITSN1, AFF1, TSPAN3, NFYB, ACO1, WWC1, FGD6, FBXO2, PTPRF, RIPOR1, CYBRD1, DAGLB, COBLL1, KIF9-AS1, THSD1, KLHL31, TBC1D2B,
CCDC80, SLC22A5, BEND3P3, ARHGEF26, SLC7A7, SKP2, MATN2, AFDN, AP4E1, HACD1, REC8, CFB, HEG1, BICDL1, TGM1, C1R, MARCHF3, GSDME, TLCD2, SPEG, CLIC4, ANO6, BST1, SNX8, RBMS1,
RDH10, CEMIP, CLDN15, PHTF2, TAX1BP1, RSPO1, ZNF641, NOAZFP, USP40, C1S, STAM, LIMA1, MYRF, GREB1L, CARNS1, ADGRG4, MIR22, AKIP1, PAWR, TNXB, ALDH8A1, FSTL3, DLG1-AS1, RNF111, PEAK1,
ANXA2P2, MIR22HG, DHRS3, PRPS1, SARM1, WNT3, SLC46A1, HINT3, SOD2, DNAJC19, SNX33, CTIF, NCOA7, ADGRG6, C1RL-AS1, ABL2, RBP5, BCO2, ICOSLG, PPME1, ADM, MIR3936HG, IQGAP1, ANTXR1, PAPSS2,
LACTB, DLG1, ARAP2, DAPK1, VTN, LACC1, CDK18, WHAMM, ULK2, IQCK, SIK2, CRLS1, MMP24, UNC5B, ALDH1A3, SLC16A1, PKP2, THBS2, MIR4743, TNFAIP1, DIS3L2, SLC39A8, PHLPP2, PRSS23, BMP1,
NOX1, GAS6, DRAM1, CA11, TMOD3, C4orf36, ISOC2, MON2, FADS3, PDZD2, PAPPA, LETM2, CDH4, DYNLT4, CDC42EP2, HYI, FBXL5, DIAPH3, SH2D4A, GRIN3B, ARHGAP17, PRKCI, ZNF134, GRIP1, ICAM1,
RECK, MEGF6, UBXN6, TMEM50A, RPS27L, ZNF664-FAM101A, THBS3, PPP1R12C, DSE, MATCAP2, PDLIM2, LDLR, SCAF11, NHLRC3, ADAM17, SLC41A2, NEO1, FGF18, CUX1, ANXA3, DUSP1, AGFG2, LOC100130548, MOV10, C2CD3,
MINDY4, VASN, RARRES1, TBC1D2, MOB3C, LOC100129550, RAD18, HERPUD2, MARCHF1, GOLGA1, KCNC4, FBXO44, BIVM, SH3TC1, LARP6, LINC02901, RAB11FIP1, RRAS2, WWC2, DOCK5, PKD1L2, ZBTB47, SERAC1, FADS1, ZNF83,
GXYLT1, UBTD1, IL10RB, B4GALT4, OSBPL3, SNAI3-AS1, C22orf23, ARHGEF17, OXTR, S1PR5, PBX1, USP54, INMT-MINDY4, TRPM7, WNT4, PLEKHA8P1, NCOA4, MAP3K12, PHACTR4, INKA2, DHX58, AKAP13, NBPF8, HTR7P1, RAB11FIP3,
RASAL2-AS1, VSIR, ATP7B, DENND1A, ARNT2, PTPN1, LOC100506257, ADARB1, CSNK1G1, SLC24A1, CLCN5, CCDC85C, ZNF319, SEPTIN7, L3HYPDH, LOC100287290, BMP2K, C1RL, KCTD20, FUT2BP, CEBPD, SPECC1, NCKAP5L, CHD5, RAB11FIP5,
SPARC, FHDC1, CCDC122, SAR1A, PHLDB1, TUT7, FSTL1, YAF2, ISCA1, LSS, ZFAND3, POLH, SSC4D, GPRC5B, CAMSAP2, ZBED11, WSB1, FHIP1A, RIN2, ZNF584, LOC644936, ENTPD4, C3, CRIM1, DDX20,
UBE2F, FBXL19-AS1, LOC100505942, TMEM217, CLSTN3, DCUN1D3, PDLIM1, MEIS2, RUFY2, EEA1, SOWAHD, LOC100507156, ZNF609, C4B_2, SNX24, SCARA3, C4B, GFPT2, CTTNBP2NL, RNH1, FRS2, EPHA4, C4A, ADAMTS7, MFSD2A,
CXADR, RASAL2, DPP8, RNF10, ABAT, FBXW8, LDLRAD2, UQCC1, PARP3, ZNF264, SARNP, IREB2, CLCN6, SSC5D, ATP10D, UTRN, PROSER2, IKBIP, LOC692247, CPNE7, VEZT, SPTAN1, LRRN4CL, SLC25A23, STRIP2,
PALS2, P4HTM, SLCO3A1, RPL7, KLHL29, SAMD8, NT5C2, ANKRD13C, MSRA, NUAK2, CERS5, THSD4, ZNF226, CDON, AMPD2, HSPG2, ABR, GBP3, APPBP2, KRT18, EDEM2, LMNTD2, MACF1, AHDC1, CYTH3,
BDNF-AS, ZNF425, SLC12A8, TMEM240, COL11A2, ATF1, ADAM9, FZD4, GTF2H1, SLC22A4, ZSWIM6, ATG7, PARVA, C1QL1, VN1R1, CNN1, PRKAR1B, EHD1, PNMA2, ENTPD7, PMS2P9, BDNF, RHBDF2, ZFAND6, IGSF9,
HSD17B14, LINC00963, KNDC1, XPC, TTC9C, MGARP, ARHGEF10, CHD9, FYN, BAIAP2, PLOD2, DHDDS, GPRASP1, RNF207, WNK4, PPM1H, KRT7, AURKC, DVL3, MTSS2, GDPD5, PARP6, APBB2, HFE, PROSER2-AS1,
PALM2AKAP2, TMEM192, PLXNB1, TAB2, CADM4, AP5Z1, SNORD16, GLIS3, MVK, ZNF274, COL4A2, SZT2, MPZL1, STAG3L4, GNPDA1, NEK7, ZNF776, MINDY2, WWP2, EIF3IP1, GPRC5A, FGF2, RAB5B, SERPINE1, GLIS2,
AFAP1, MSLN, RASGRP4, NTN1, DNAJB6, NBPF10, LOC100130331, PLEKHA2, SNUPN, TUFT1, WTIP, SBSPON, RPL26L1, RNF216P1, GNS, TRAFD1, ARHGAP23, LOC338667, ZNF761, CAP2, USP15, CRTC3, TMEM43, PTPRJ, KRT8,
SNORD18A, PPM1D, NPPA-AS1, SOCS3, SH2D5, SCAI, CLIP4, MAN2B1, AGRN, CCDC120, MELTF, ATP2C1, ADAM10, LOC653160, CTNNAL1, STARD4, TIGD2, FRAS1, RAPSN, FOXJ2, RGS3, SHBG, VLDLR, DHCR7, IGFBP6,
RBMS2, PHLPP1, TLCD5, MAK, LOC100268168, SNX6, BGLAP, OTUD1, STON1-GTF2A1L, ACACA, UAP1, ITGB4, SPACA6, MELTF-AS1, LRP11, BTBD19, SNX1, USP2, WHR1, CORIN, SLC38A7, PLS3, ZNF547, ZNF628, KCNH3,
EPG5, BBS4, SPATS2, SPIRE1, TMEM40, MAGI2, ZNF446, EZR, PSMB9, RIC1, TRAM1, SLC15A3, ZNF417, LOXL2, ARL2BP, SPMIP4, CNOT12, NUTM2A-AS1, ZSCAN32, NUDT6, DCAF13P3, SLC9D1, SDC4, ZSCAN20, OPTN,
MAN2A1, MSI2, GSDMA, ZNF772, TPBG, NATD1, LHX4, HOXA3, MORN1, PACS1, OAZ2, SKAP2, MOSPD2, ZNF395, CLIP3, ALAD, SEC14L1, SGMS2, ZNF701, COL4A4, APOL2, STAT2, FHL2, LOC100129518, PKP4,
TMEM132A, ZNF219, OGDH, PLK3, TNRC18, CCDC24, DAZAP2, LOC100289580, GADD45A, SH3PXD2A, KAT2B, DRC2, MSX1, RSPRY1, ADGRB2, STON1, MICAL2, MAN2C1, ISYNA1, TTC7A, RNF216, BIVM-ERCC5, ASH2L, PTPN9, DIPK2A,
FAABTP, ZNF234, LRRC8D, LBX2, TENT5B, ZDHHC14, VPS37A, ADAMTSL4, UGCG, ZDHHC17, IL6ST, KIRREL3, KIF26B, CNTF, CLIP1, LAMA5, SH3GLB1, PPL, TMEM14C, ADPGK, ALDH3B1, CCDC148, MVD, TNNT1, BACE1-AS,
ZFC3H1, BOK, RIMKLB, MDGA1, MIMS1, LRRC42, NACC2, BLTP3A, RFX2, RPL19P12, RUSC1-AS1, ZNF480, VGLL4, ZNF596, IQCN, SLC49A4, LIPA, GAB2, LMO4, RNF41, LITATS1, MEST, VPS35L, JAZF1, TEAD4,
PIK3C2A, ZNF12, SNORA59A, ASAP3, SLC44A2, ARHGEF25, CENPT, MECP2, DAGLA, MOK, ARMC7, COL1A1, PODXL, GARRE1, RASSF7, LOC100506551, CSAD, LAMB2, PDCD7, GCH1, PBLD, MSMO1, RAI1, DUSP3, SNORA31,
SPACDR, STX2, PIK3C2B, EFEMP2, EXOC6B, HPS5, TRIM69, SH3KBP1, POGLUT3, MORF4L1, NOCT, USP8, ZNF579, ELOVL5, SLC25A41, GLS, SGK1, SLC7A2, SOAT2, RARS2, SEPTIN10, ZNF611, JMJD1C-AS1, ZHX3, SGCE,
ASAP2, CPNE2, LAMC1, TEAD1, PPIA, LOC100129781, ITGAX, KDM6A, DPP9-AS1, WFDC21P, EPAS1, CLN5, SH3BP5, SRGAP2B, GTF2F1, ZNF132, DLK2, TFE3, RAET1G, FBLIM1, STAT3, ASPM, CGN, RGS11, PHC3,
VPS13D, SP100, SCD, CNEP1R1, TMEM63B, UCP3, TAS2R68P, AACS, SCN8A, HEBP1, TAS2R20, SMPD3, TOR1AIP2, PDGFA, NME7, MRTFA, TBK1, KATNIP, NLRP9, FKBP9, DAG1, FLNC, ADGRG2, PMS2CL, ALG10B,
SBNO2

Low expression (844):
PHF7, H3-3A, AFMID, GNPAT, FLJ37201, LOH12CR2, FGFBP3, ARF1, ESS2, FOXN3-AS1, LOC145783, PYCR2, CBY3, CREB1, NAGA, ANGEL2, UBALD2, BAP1, NPRL2, FAM117B, ASB13, COX17, CCDC87, ZNF833P, TRIM11,
PIERCE2, GPR19, AURKAP1, CDIN1, SDE2, CCSAP, SLC4A1, BRME1, PDXP, GLO1, NIF3L1, NDUFS1, CEP83-DT, INTS7, RTBDN, THAP11, NF2, FBXO28, VASH2, C19orf73, CABP7, TAF1A-AS1, DIXDC1, AMIGO1, HYAL3,
HSDL2-AS1, CASC2, TOLLIP-DT, EMC4, MDH1B, OSR2, PBRM1, SNORA66, DDTL, ZNF511, FRAT2, PACC1, NHLRC2, MRPL55, DDX11-AS1, NDUFB4, ALKBH2, UMPS, NCAPH2, GALT, NKAPP1, TIGD4, SUMO1, NIPA2, NUP133,
FH, LOC100507554, DTL, TARBP1, DDT, PRCP, LRRC58, TOMM20, THAP7-AS1, TIMMDC1, SMAP2, LOC100507546, SCARNA2, NAA80, BPNT1, KDM2B, DPH6, NUP205, UQCR10, TBX6, COQ8A, PIH1D1, CHKA, ARMCX6, SMDT1,
NDUFA6, TAF5L, LIN9, ZFYVE19, TOPBP1, LOC100289361, C2orf69, PTPN18, CRKL, H2BC13, GTF2E1, NARF, KNSTRN, ZMYND10, MRPL57, SGO2, RAB3A, ZNF70, SLC39A3, XRCC5, EMILIN1, GNRH2, LRRC27, PDK3, MANSC1,
C22orf15, EPRS1, FRAT1, LINC01311, TTLL9, ZNF485, IDH3B, BCS1L, IRF2BP2, PPM1N, RPS6KC1, RANBP1, NSL1, NVL, ELL3, RCOR3, NDUFB3, C1orf74, AK7, YPEL1, DNTTIP2, C19orf38, ABCB10, MEGF9, LRRIQ3,
IMPDH1, NEK2, HEXIM2, PRDM1, NIPSNAP2, EXO1, NTHL1, KPTN, GLRX, STXBP5L, ZNF30, C17orf100, TGFBR3L, RPS6KA5, CCDC69, LOC283038, CCDC32, FKBP7, UBAP2, SAMD13, HINT2, MAP2K6, TOMM22, ARHGAP11A, NOP10,
WFDC3, MRPS26, TASP1, CNIH4, CCPG1, CCDC167, HYCC2, FMC1, USP37, FGF7P3, RAD9B, SLC2A1-DT, GPHRA, AGO4, CYREN, DNAAF4-CCPG1, ZMAT5, GPAM, RPUSD2, SCPEP1, BCCIP, GTPBP1, HDHD5, HEMK1, SPATA6L,
RPP25L, SNRPB, LOC730101, ERICH6, TSLIG3B, LBR, IKZF5, SEPSECS-DT, LOC100506127, FAM110A, TERT, LINC00467, ENKD1, TDRKH, TTN-AS1, PTPRA, RTL10, ARL6, WDR12, SMU1, TSSK2, DCLRE1A, APTX, CHML, TRAF3IP3,
SLC12A6, EIF2B5, FBXO7, NLK, LIN7B, KIFAP3, HILPDA, ZNF770, KIAA1328, ARMCX3, SMIM45, SAPCD2, SRRD, ATE1OSP, CCNE1, COG2, BPGM, LOC100507460, IFT56, CSNK2A1, RAD51, PHKA1, PNP, GGT1, CATIP,
ARF6, CSNK1E, FLJ37035, FBXO16, ZCCHC3, H2AC12, DRC10, HEBP2, DPM3, EIF4ENIF1, ZNF10, MACROD1, HIBCH, CCDC34, NENF, CISH, ZNF589, TPST2, CAMKMT, UBA5, KIF16B, PRR7, LOC554249, TSNAX, ERCC1,
STX17-AS1, SPRTN, STAB1, MIX23, PLEKHM3, DRG1, TMEM230, ZDHHC9, DEPDC4, SRSF8, SPATA24, SLC25A14, DGCR6, FAM135A, COA3, LCMT2, LINC01431, LOC100505932, EGR2, HMGXB4, RPAP1, GGA1, MKKS, LANCL1, SYT2,
AMZ2P1, CDC25B, CTDSP1, UBA3, CKLF-CMTM1, BUB1B, ASAH1, MCM8, STMN1, CTPS2, SDHAF1, TATDN3, AXDND1, SLIRP-OT1, SRP9, UFD1, TRMT10B, NUDT4, SRPK1, SERF2-C15ORF63, ACTL6A, RNF208, SNHG33, STK35, CKLF,
NCBP2AS2, NOP58, PDCD10, ATIC, FAM161A, GRK6, SUGT1P3, PPP1R12B, B4GALT3, LOC399900, ATE1, BTG1, MIR570HG, ZNF639, SCO2, DGAT2, TBXAS1, CPAP, ZDHHC6, NR6A1, SLC27A4, RBM34, SKA3, PLEKHF2, THBS4,
ZNF142, OSER1-DT, SNORD102, UQCRFS1, MCAT, MAML3, RBM20, C1orf35, PFN4, STK17B, SNORD118, SNAP47, ARHGEF39, TOB2P1, BDH1, GPD1L, NPL, ANAPC11, NEK4, RTF1, MVB12A, DNAL4, EGR1, MINDY1, RNF32-DT,
MIR3620, TTN, PTPDC1, IDI2, RPPH1, TUSC2, RPS19BP1, POGLUT1, GTPBP4, NUP50, SAMM50, SIGMAR1, UQCC5, RNASEH2C, RNF2, ME1, MLANA, PAFAH2, CPSF2, RHEBL1, WASH7P, NFYA, UBE2N, CDC14A, HYPK,
HGD, SLC25A35, YWHAH, NT5DC2, EHHADH-AS1, TTLL12, RTKN, EXOC3-AS1, PSTK, PANK2, ATPSCKMT, BARD1, CHKB-DT, PRPSAP1, DDX24, LINC01144, TYW5, DSCC1, SNX15, VPS16, BPHL, TMEM160, KATNBL1, PGM2L1, BRD1,
PCAT6, PIK3R3, RBM17, WEE2-AS1, UBE3A, MIR4653, ZNF69, CENPF, UBE2L3, ZNF358, XRCC6, RMDN3, SPRED2, GDF9, MCMBP, SERTAD2, ATP6V1G2, BORCS5, TOP3B, ZNF184, C9orf78, PHYH, CCDC61, ORC2, SERF2,
FBXO24, LOC100505771, GLRX5, ALG12, CMSS1, AIP, IL11RA, CCDC7, ZBED4, ENTPD1-AS1, ANK3, IARS2, ZNF32, ARMC2, ACYP1, PLAC8, RRP15, SLC25A45, SNRPD3, LRRC57, PAQR4, PARP1, KALRN, PTTG1, TTLL4,
CCDC134, ATG4C, CEP63, H2BC8, EAF2, ZNF74, MTIF3, SFI1, POMGNT2, TNRC6B, TP53RK, TMEM38A, CNOT9, FKBP1A, TSPAN12, PFKFB3, SMARCB1, JMY, MIR658, NKAIN1, HIC2, UBE2T, RNF187, JMJD4, TMEM107,
ZNF605, METTL18, EMC7, TIAL1, SPATA7, SLC41A3, MKS1, YWHAH-AS1, KNL1, PCNA, THAP7, TMEM62, HECA, TBC1D31, RANGRF, PIN4P1, CMBL, FOXO3B, FHIT, NUSAP1, SNORD125, TMEM266, CREM, GTSE1-DT, MT-ATP6,
CNTRL, WAC, HNRNPAB, ADCY10P1, TFDP2, C12orf60, RPIA, PIGP, RRM2, LOC100507316, LOC100652972, MAPK1, MYH11, PLCD4, SDAD1, FAM13A, PPP2R3C, EPC1, TXN2, SDCBP2-AS1, POLR2F, TOMM5, MAFG-AS1, PIWIL4, BCORL1,
EXOSC6, MAT2A, STOML2, LRP4, MRPL48, ALKBH5, CHADL, LOC100507599, BCAS3, LINC03124, MACIR, GSTA4, ACBD3, RFC3, SUMO1P3, LOC100506286, CENPH, TRAK2, TCN2, B3GALNT2, MTR, DCP1A, SPECC1L, GLRX3, NDUFAF8,
C18orf54, AAMP, PITRM1, FAM219A, L3MBTL2, WDR76, SH3BP1, RABL3, ARHGAP19, BOLA1, CARF, SDF2L1, MBOAT1, MIR3653, SAMD1, SVBP, SELENOH, JPH4, SAMD15, RFX5, SCYL3, AP1S2, NDUFAF5, SCARNA13, EXOSC8,
FRK, SLC11A1, CC2D2B, DNAJC12, ENTPD1, ARPC2, RNF5P1, RASSF1, CYP2R1, OCIAD2, HEATR1, NFX1, TTC32, UNC13B, HMGB1, WASH3P, PLAG1, ZNF286B, TRIM45, NR4A1, GON7, MGST1, HLTF, MRPL36, PPP2R2D,
MCM5, IFT70A, LYPLAL1, SYP, C9orf72, GNAS, FAM76A, POLDIP3, FLAD1, LOC100507634, FOXP3, MIR570, RNF157-AS1, GPX2, RBL1, GNA13, EXOC8, VWA1, NAIP, NEK10, MIR1282, GDI2, RDM1, ZNF439, ARV1,
FAM204A, NHSL1-AS1, VKORC1, POLE2, LINC00526, DUSP10, LRRC37A6P, RAD54B, SPRYD4, GANC, MATCAP1, ZNF438, LOC729088, VWA5A, EIF3A, TMEM38B, LINC03040, CDC45, GPT2, STEAP1, SH2D2A, AKAP19, GGT7, ZNF532, PRR14L,
METTL27, CYTH1, ASF1A, SLC17A7, GGH, PMVK, RTKN2, PDS5B, LOC400099, UQCC3, LOC286367, GPSM2, USP12, GALM, DMC1, PTRH2, PI4KAP1, ACE, PLCH1, GCSHP3, ZNF649, WDR5B, PPFIA3, CABIN1, URB2,
DDHD1, FOXRED2, GTF3A, INPP4A, SAP30, C20orf96, DHX32, EBLN3P, TMEM258, NORAD, MIR611, SMYD2, PTPN4, RMI2, PTRH1, H1-10, RALY, RASL11A, PSMF1, DLL3, ENSA, FAM89B, CEP128, BUB3, EYS,
PDE7A, TTLL11, PGBD1, KLHDC9, LARP4B, COA6, ZNF473, HMGN5, FRRS1, PAFAH1B3, TMPO, SIRPB2, EXOSC5, HSD17B11, C22orf39, PCNA-AS1, ZNF571-AS1, POC1B, TMEM185A, NOP56, LRP4-AS1, RAB4A, H4C3, NCOA5, PRR19,
COQ10A, ZNF571, TMEM140, LOC648987, TIPE1, H2AC17, STAMBPL1, LOC100507564, FZD3, TRMT6, DARS2, ITPA, OSGEPL1, LRRC8B, AQP3, EIF3D, ASAH2B, POU2F1, ANKRD54, MCEE, FASTKD2, GUCD1, DEPDC5, CEP131, CAPN11,
FBXO41, ZNF678, PSPC1, OTUB2, ILF3-DT, FAM53B, LOC100287896, SAYSD1, CSTF3, GPD2, ATP6V0E2, SPAG4, ONECUT2, DANCR, DCTN3, MAP3K13, H3P6, ANP32E, MAPDA, TTC13, CENPB, GLIPR1L1, ZNF253, INPP5A, RUMY4,
MMD, FAM13A-AS1, INPP5F, FASTKD5, THOC3, CUL2, MGST2, CD4, MSMP, H2AC20, SPATA9, FAN1, BAG1, EEF1AKMT2, UPK2, POLR2K, RCAN3, BRWD3, ZMYM2, TLDC2, FAM162A, MAST1, BAHD1, APOBEC3A, ETV1,
ISOC1, TZMP1, LOC100507250, AOX2P, GM2A, ICMT-DT, PRDX4, LOC100134822, CRYBB2P1, ZBED8, NTPCR, USP39, PYGO2, CDS2, CTHRC1, SOX12, SERHL2, PIGA, NCAPH
